tazarotene
Homo sapiens, DSigDB

Evidence: PubChem bioassay activity

Targets (5):
- CYP19A1 (cytochrome P450 family 19 subfamily A member 1)
- ESR1 (estrogen receptor 1): ER Potency (uM) 0.074978 uM; Potency 0.075 uM
- NFE2L2 (NFE2 like bZIP transcription factor 2): Potency 26.6011 uM
- NR1H4 (nuclear receptor subfamily 1 group H member 4): Ratio Potency (uM) 27.6418 uM
- PPARD (peroxisome proliferator activated receptor delta): Ratio Potency (uM) 29.847 uM
